GO term: synaptic vesicle
Species: Mus musculus
Database: Gene Ontology annotations
Description: A secretory organelle, typically 50 nm in diameter, of presynaptic nerve terminals; accumulates in high concentrations of neurotransmitters and secretes these into the synaptic cleft by fusion with the 'active zone' of the presynaptic plasma membrane.
Identifier: GO:0008021
Parent terms: is a exocytic vesicle; part of presynapse
Child terms with annotated genes: synaptic vesicle membrane (180); synaptic vesicle lumen (1)
Aspect: cellular component
Evidence codes: EXP inferred from experiment; IBA biological aspect of ancestor; IDA direct assay; IEA electronic annotation; IEP expression pattern; IMP mutant phenotype; ISO sequence orthology; ISS sequence or structural similarity; TAS traceable author statement

Genes annotated directly (79):
- Syp (synaptophysin): located in, IDA PMID:11879655; IDA PMID:12202822; IDA (part of brain) PMID:16407767; IDA PMID:17360631; 5 more
- Rab11b (RAB11B, member RAS oncogene family): located in, ISS; ISO
- Mme (membrane metallo endopeptidase): located in, IDA (part of neuron; part of dentate gyrus) PMID:12074840
- Slc6a17 (solute carrier family 6 (neurotransmitter transporter), member 17): is active in, IBA | located in, ISS; ISO; IEA
- Rab3a (RAB3A, member RAS oncogene family): is active in, IBA | located in, IDA PMID:12167638; IDA PMID:12192047; ISO; IEA
- Bloc1s6 (biogenesis of lysosomal organelles complex-1, subunit 6, pallidin): is active in, IDA PMID:23750231
- Slc40a1 (solute carrier family 40 (iron-regulated transporter), member 1): located in, IDA (part of Purkinje cell) PMID:14972659
- Sv2c (synaptic vesicle glycoprotein 2c): located in, IDA PMID:12687700; ISO; IEA
- Ap2a2 (adaptor-related protein complex 2, alpha 2 subunit): is active in, ISO | located in, ISO
- Amph (amphiphysin): is active in, IBA | located in, IDA PMID:11879655
- Slc32a1 (solute carrier family 32 (GABA vesicular transporter), member 1): located in, ISS; ISO; IEA; ISO PMID:21378974
- Ap1b1 (adaptor protein complex AP-1, beta 1 subunit): is active in, EXP (part of striatum) PMID:34736896; IDA (part of striatum) PMID:34736896
- Pde4b (phosphodiesterase 4B, cAMP specific): located in, IDA PMID:18983980
- Ap2m1 (adaptor-related protein complex 2, mu 1 subunit): is active in, IBA; ISO
- Disc1 (disrupted in schizophrenia 1): located in, IDA PMID:18983980
- Dmxl2 (Dmx-like 2): is active in, IBA; ISO | located in, ISO
- Trappc4 (trafficking protein particle complex 4): located in, IDA PMID:11018053
- Grin1 (glutamate receptor, ionotropic, NMDA1 (zeta 1)): located in, IDA PMID:10846156
- Lamp5 (lysosomal-associated membrane protein family, member 5): is active in, IDA (part of GABA-ergic synapse; part of globus pallidus) PMID:27272053; IDA (part of GABA-ergic synapse; part of olfactory bulb) PMID:27272053
- Dlg4 (discs large MAGUK scaffold protein 4): located in, IDA (part of retinal rod cell; part of retina) PMID:16520334
- Syngr3 (synaptogyrin 3): is active in, IDA (part of neuromuscular junction) PMID:14755516; IDA (part of hippocampal formation) PMID:14755516; IEP (part of neuromuscular junction) PMID:14755516; IEP (part of hippocampal formation) PMID:14755516; 1 more | located in, IDA PMID:14755516; IDA PMID:19357284
- Septin6 (septin 6): located in, IDA (part of neuron; part of brain) PMID:11064363
- Ppt1 (palmitoyl-protein thioesterase 1): located in, ISS; ISO; IEA
- App (amyloid beta precursor protein): located in, IDA PMID:25438880
- Ncstn (nicastrin): located in, IDA PMID:25438880; ISO; IEA
- Gria1 (glutamate receptor, ionotropic, AMPA1 (alpha 1)): located in, IDA (part of corpus striatum) PMID:20418887
- Rab3c (RAB3C, member RAS oncogene family): is active in, IBA | located in, IDA PMID:12167638; IDA PMID:12192047; IEA
- Rab5a (RAB5A, member RAS oncogene family): located in, ISS (part of hippocampal neuron); ISO
- Svop (SV2 related protein): located in, ISS; ISO; IEA
- Tmed9 (transmembrane p24 trafficking protein 9): located in, IDA PMID:25438880
- Grin2a (glutamate receptor, ionotropic, NMDA2A (epsilon 1)): located in, IDA (part of corpus striatum) PMID:20418887; IEA
- Septin5 (septin 5): is active in, IBA | located in, IDA (part of neuron; part of thalamus) PMID:11064363; IDA (part of neuron; part of globus pallidus) PMID:11064363; ISS; ISO
- Rab3b (RAB3B, member RAS oncogene family): is active in, IBA | located in, IDA PMID:12167638; IDA PMID:12192047; IEA
- Snap25 (synaptosomal-associated protein 25): located in, IDA (part of ribbon synapse) PMID:24680688
- Tmem230 (transmembrane protein 230): is active in, IBA | located in, ISS; IEA; ISO
- Mt3 (metallothionein 3): located in, IDA PMID:7931547; ISO; IEA
- Lamp1 (lysosomal-associated membrane protein 1): located in, IDA (part of brain) PMID:15073168
- Syngr1 (synaptogyrin 1): is active in, IBA | located in, IEA; ISO PMID:12928441
- Wdr7 (WD repeat domain 7): is active in, ISO | located in, ISO; IEA
- Dnajc5 (DnaJ heat shock protein family (Hsp40) member C5): located in, IDA (part of brain) PMID:16407767
- Snapin (SNAP-associated protein): is active in, IBA; ISO | located in, IEA; ISO
- Pick1 (protein interacting with C kinase 1): is active in, IBA; ISO
- Cln3 (CLN3 lysosomal/endosomal transmembrane protein, battenin): located in, ISS; IEA; ISO
- Lrrk2 (leucine-rich repeat kinase 2): located in, IDA PMID:17341485
- Brsk1 (BR serine/threonine kinase 1): is active in, ISO | located in, ISS; IEA; ISO
- Syt7 (synaptotagmin VII): is active in, IBA | located in, IMP PMID:24569478
- Stx1a (syntaxin 1A (brain)): located in, IDA PMID:18760330
- Stx3 (syntaxin 3): located in, IDA (part of ribbon synapse) PMID:24680688
- Trim9 (tripartite motif-containing 9): is active in, ISO | located in, IEA; ISO
- Grin2b (glutamate receptor, ionotropic, NMDA2B (epsilon 2)): located in, IDA PMID:10846156; IDA (part of corpus striatum) PMID:20418887; IEA
- Sv2b (synaptic vesicle glycoprotein 2b): located in, IDA PMID:12687700; ISO; IEA
- Tprg1l (transformation related protein 63 regulated 1 like): is active in, IBA | located in, ISS; ISO; ISS PMID:17869247
- Vti1a (vesicle transport through interaction with t-SNAREs 1A): is active in, ISO | located in, ISS; ISS (part of brain); ISO
- Syt1 (synaptotagmin I): located in, TAS PMID:15466855; IDA (part of brain) PMID:16407767; IDA PMID:17360631; ISO; 1 more
- Gipc1 (GIPC PDZ domain containing family, member 1): located in, IDA PMID:16819522
- Rnf112 (ring finger protein 112): located in, IDA PMID:26212327; IEA
- Slc17a8 (solute carrier family 17 (sodium-dependent inorganic phosphate cotransporter), member 8): located in, IDA (part of cochlear inner hair cell) PMID:27458190; IEA
- Slc17a6 (solute carrier family 17 (sodium-dependent inorganic phosphate cotransporter), member 6): located in, IDA PMID:11432869; ISO; IEA
- Cops4 (COP9 signalosome subunit 4): is active in, IBA | located in, IEA; ISO
- Vamp2 (vesicle-associated membrane protein 2): located in, IDA (part of CNS neuron (sensu Vertebrata); part of allocortex marginal layer) PMID:15145078; ISO
- Scamp5 (secretory carrier membrane protein 5): located in, ISO; ISS PMID:11050114
- Lgi3 (leucine-rich repeat LGI family, member 3): is active in, IBA | located in, IDA PMID:18760330; IEA
- Dgki (diacylglycerol kinase, iota): is active in, ISO | located in, ISO PMID:21119615
- Clcn3 (chloride channel, voltage-sensitive 3): is active in, IBA | located in, IDA (part of brain) PMID:15073168; ISO PMID:21378974
- Cdk16 (cyclin dependent kinase 16): colocalizes with, IDA PMID:16461345; IBA | located in, ISO
- Ube3a (ubiquitin protein ligase E3A): is active in, IDA (part of forebrain) PMID:27339004
- Tor1a (torsin family 1, member A (torsin A)): located in, ISS; IEA; ISO
- Scamp1 (secretory carrier membrane protein 1): located in, TAS PMID:10551807
- Cadm1 (cell adhesion molecule 1): located in, IDA PMID:12202822
- Ston2 (stonin 2): is active in, IBA | located in, IDA PMID:14726597
- Gria2 (glutamate receptor, ionotropic, AMPA2 (alpha 2)): located in, IDA (part of corpus striatum) PMID:20418887
- Syt12 (synaptotagmin XII): colocalizes with, IDA PMID:17190793; IEA | located in, ISO
- Park7 (Parkinson disease (autosomal recessive, early onset) 7): is active in, IDA (part of cerebral cortex) PMID:29386384; IMP (part of cerebral cortex) PMID:29386384
- Ndel1 (nudE neurodevelopment protein 1 like 1): located in, IDA PMID:18983980
- Prrt2 (proline-rich transmembrane protein 2): located in, IDA PMID:27052163
- Slc17a7 (solute carrier family 17 (sodium-dependent inorganic phosphate cotransporter), member 7): located in, IDA PMID:15579147; IDA PMID:21378974; IEA
- Sv2a (synaptic vesicle glycoprotein 2a): located in, IDA PMID:10624962; IDA PMID:12687700; IEA
- Bsn (bassoon): located in, ISS; ISO
- Syngr2 (synaptogyrin 2): is active in, IBA | located in, IDA PMID:12928441

Genes annotated directly: located in, ISO (48):
Dnm1, Psmd11, Syt4, Nsf, Slc18a2, Npy1r, Kcnc4, Atp6v0d1, Pebp1, Sh3glb1, Rph3a, Vdac1, Psmd1, Kif1a, Ptpn5, Anxa5, Shh, Syt11, Kirrel3, Psmc1, Atp6v0c, Aph1a, Entpd1, Psmd13, Erc1,
Adam10, Vti1b, Myo5a, Cyp19a1, Psmc3, Adrm1b, Mylk2, Adrm1, Kif3c, Psmc2, Snca, Sphk1, Sptbn2, Uchl5, Slc5a7, Vdac2, Ddc, Vdac3, Psen2, Htr7, Slc18a3, Dbi, Madd

Genes annotated directly: is active in, ISO (14):
- Ap2a1 (adaptor-related protein complex 2, alpha 1 subunit)
- Ap2s1 (adaptor-related protein complex 2, sigma 1 subunit)
- Ap3s1 (adaptor-related protein complex 3, sigma 1 subunit)
- Atg9a (autophagy related 9A)
- Bcl2l1 (BCL2-like 1)
- Calcrl (calcitonin receptor-like)
- Dnmbp (dynamin binding protein)
- Exoc4 (exocyst complex component 4)
- Marcksl1 (MARCKS-like 1)
- Pdyn (prodynorphin)
- Ppfia2 (protein tyrosine phosphatase, receptor type, f polypeptide (PTPRF), interacting protein (liprin), alpha 2)
- Snap29 (synaptosomal-associated protein 29)
- Stxbp5 (syntaxin binding protein 5 (tomosyn))
- Vps33b (vacuolar protein sorting 33B)

Genes annotated directly: located in, IEA; ISO (7):
- Mff (mitochondrial fission factor)
- Slc30a3 (solute carrier family 30 (zinc transporter), member 3)
- Cops5 (COP9 signalosome subunit 5)
- Syn2 (synapsin II)
- Th (tyrosine hydroxylase)
- Syn1 (synapsin I)
- Syn3 (synapsin III)

Genes annotated directly: located in, ISO; IEA (20):
Napa, Cttnbp2, Mtmr2, Psmd14, Psmd8, Psmd12, Slc2a8, Psmc6, Psmd2, Psmc4, Psmc5, Psen1, Slc4a8, Prkn, Bace1, Psmd3, Kcnk9, Psmd7, Gabbr1, Hspa8

Genes annotated directly: located in, IEA (9):
Sypl1 Sypl2 Btbd8 Iqsec1 Hap1 Rogdi Psmd6 Rabac1 Synpr

Genes annotated directly: is active in, IBA | located in, ISO (4):
- Bdnf (brain derived neurotrophic factor)
- Bin1 (bridging integrator 1)
- Picalm (phosphatidylinositol binding clathrin assembly protein)
- Snap91 (synaptosomal-associated protein 91)

Genes annotated directly: is active in, IBA (10):
- Ngf (nerve growth factor)
- Ntf3 (neurotrophin 3)
- Ntf5 (neurotrophin 5)
- Rab3d (RAB3D, member RAS oncogene family)
- Septin1 (septin 1)
- Septin4 (septin 4)
- Ston1 (stonin 1)
- Stx12 (syntaxin 12)
- Stx7 (syntaxin 7)
- Syngr4 (synaptogyrin 4)

Genes annotated directly: is active in, ISO; IEA (5):
- Vps45 (vacuolar protein sorting 45)
- Ap3s2 (adaptor-related protein complex 3, sigma 2 subunit)
- Ap2b1 (adaptor-related protein complex 2, beta 1 subunit)
- Ap3m2 (adaptor-related protein complex 3, mu 2 subunit)
- Sec22b (SEC22 homolog B, vesicle trafficking protein)

Shown not to apply (5):
- Atp6v1g1 (ATPase, H+ transporting, lysosomal V1 subunit G1)
- Syt4 : located in, IDA PMID:12135783
- Slc2a13 (solute carrier family 2 (facilitated glucose transporter), member 13): located in, IDA PMID:14749729
- Ptprn (protein tyrosine phosphatase receptor type N): located in, ISS
- Syt11 : located in, IDA PMID:30808661

Further genes annotated to more specific terms (113):
Abcc8, Anp32e, Apc, Arpc2, Atm, Atp2b1, Atp6ap1, Atp6ap1l, Atp6ap2, Atp6v0a1, Atp6v0a4, Atp6v0e2, Atp6v1a, Atp6v1b1, Atp6v1b2, Atp6v1c1, Atp6v1d, Atp6v1e1, Atp6v1f, Atp6v1g1, Atp6v1g2, Atp6v1g3, Atp6v1h, Atp8a1, Atr,
Borcs5, Calm1, Calm2, Calm3, Cbarp, Clta, Cltb, Cltc, Cplx3, Dlg1, Dlg2, Dmd, Dnm1l, Doc2a, Doc2b, Drd2, Dtnbp1, Gabra2, Gad2, Gnao1, Gnb2, Gng7, Gpr151, Ica1, Kif1b,
Mal2, Mctp1, Mctp2, Oprd1, Oprk1, Otof, Penk, Phaf1, Phf24, Pi4k2a, Prrt1, Ptprn2, Ptprs, Rab10, Rab11a, Rab14, Rab26, Rab27b, Rab2a, Rab35, Rab4a, Rab4b, Rab5b, Rab5c, Rab7,
Rac1, Sema4c, Septin8, Sgta, Sh3gl2, Slc10a4, Slc17a5, Slc18a1, Slc18b1, Slc22a2, Slc2a3, Slc35d3, Slc35f1, Slc35g2, Slc6a2, Slc6a7, Slc6a9, Slc9b2, Stx16, Stx6, Syndig1, Syt13, Syt2, Syt5, Syt6,
Syt8, Syt9, Tafa4, Tmem163, Trpm7, Unc13a, Unc13b, Unc13c, Vamp1, Vamp3, Vamp7, Wfs1, Znrf1
